chemical compound accumulation: increased (3-hexaprenyl-4-hydroxybenzoic acid)
Saccharomyces cerevisiae S288C, Saccharomyces Genome Database phenotype annotations

Parent terms: is a chemical compound accumulation: increased

Genes whose perturbation gives this phenotype (6):
- CAT5 (putative monooxygenase CAT5): null, classical genetics PMID:9266513
- COQ3 (hexaprenyldihydroxybenzoate methyltransferase): null, classical genetics PMID:9266513
- COQ4 (ubiquinone biosynthesis protein COQ4): null, classical genetics PMID:9266513
- COQ5 (2-hexaprenyl-6-methoxy-1,4-benzoquinone methyltransferase): null, classical genetics PMID:9266513
- COQ6 (putative N,N-dimethylaniline monooxygenase COQ6): null, classical genetics PMID:9266513; null, classical genetics PMID:12721307
- COQ8 (protein kinase COQ8): null, classical genetics PMID:9266513
